GO term: oligosaccharyl transferase activity
Species: Gallus gallus
Database: Gene Ontology annotations
Description: Catalysis of the transfer of a oligosaccharyl group to an acceptor molecule, typically another carbohydrate or a lipid.
Identifier: GO:0004576
Synonyms: oligosaccharide transferase activity
Parent terms: is a hexosyltransferase activity
Child terms with annotated genes: dolichyl-diphosphooligosaccharide-protein glycotransferase activity (2)
Aspect: molecular function
Evidence codes: IEA electronic annotation

Genes annotated directly (2):
- STT3B (STT3B, catalytic subunit of the oligosaccharyltransferase complex): enables, IEA
- STT3A (STT3A, catalytic subunit of the oligosaccharyltransferase complex): enables, IEA
